Organism: Homo sapiens
Source: Harmonizome dataset GWASdb SNP-Phenotype Associations
Set type: phenotype
Association: gene-phenotype associations by manual GWAS curation
Measurement: genetic association by data aggregation from genome-wide association and other genetic association studies

Genes (917):
HLA-DRA, KITLG, IL23R, KLK3, LPP, STAT4, TERT, NOTCH4, TSBP1, DMRT1, ATG16L1, CLPTM1L, ZGPAT, MSMB, TNXB, ATF7IP, BLTP1, ITGAM, BAK1, HLA-F-AS1, ITGA6, OTUD3, DGKK, ATXN2, ERBB3,
HLA-DPA1, GLIS3, KLKP1, BAG6, SLC45A3, TAP2, MCCD1, CARINH, HNF1B, MAD1L1, RGS17, ZNF652, SP140, CSMD1, EHMT2, CLEC16A, HLA-DMB, C2, NAA25, SOX5, CD58, NKX2-3, ETS1, GRM7, FSHR,
KCNMA1, JAZF1, CTSH, HLA-DQA2, TRAPPC9, HLA-DQB2, PDLIM5, IL13, HLA-DRB4, EVI5, TAGAP, ELMO1, ERBB4, CFB, FARP2, ACOXL, FERMT2, RELN, TNFRSF1A, TRAF1, PARD3B, IRF4, TNFSF14, AHI1, TNPO3,
LACC1, BTNL2, TTC7A, IL7R, CADM2, PTGFRN, PUS10, TNIP1, SIDT1, HLA-DQA1, AFM, RBFOX1, TNFAIP3, GSDMB, CDKAL1, CCHCR1, HPGDS, CEP43, MST1, MMEL1, LINC00336, RFX6, THADA, ITPR3, MLPH,
LRP1B, RFWD3, BACH2, CACNA2D3, ANKRD55, CD86, SIRPG, IL2RA, HLA-DMA, CCR6, AOPEP, RMDN2, CELSR1, CD69, IFIH1, MDM4, CALCR, GLI2, MALRD1, CELA2A, PRKD2, CYP24A1, CRACD, SLC51A, CNNM3,
CLSTN2, PHACTR2, CLPB, METTL1, CDSN, ZFAND4, CNTNAP2, SGCD, PSORS1C1, POU5F1, CTLA4, EBF2, SMAD6, PCDH9, PTPRJ, APP, KLHL32, CPS1, EYS, CBLB, STAT3, SHROOM2, CENPE, PTPN2, TNFSF15,
PRKG1, TCF19, SLC30A7, EEFSEC, KIF1B, FHIT, FRMD5, BANK1, SUPT3H, SLC24A3, ARFGEF1, MAGI1, MAP2, RYR2, GALNT1, MDGA2, SHLD1, EGFR, AIG1, VTI1A, RNF5, BRD2, SMAD3, TRIM8, NCOA5,
DYSF, SPRED2, SLC22A3, HAPLN1, RBMS3, PPT2, DAB1, CDH13, BMPR1B, CYP2C8, CHST11, PXDNL, ZNF385D, ADAMTSL3, NRXN3, TPK1, ANKFN1, CHD9, ZMIZ1, CADM1, MCM3AP, STAT2, LMTK2, LOC100506459, SPMIP2,
FRMD4A, ITLN1, USP45, PAX2, SLX9, LHPP, NRG3, RPS6KA2, LPA, SDHAF3, DEUP1, PTPRD, ALPK3, GRIN2B, KCNJ3, FGF12, AOX2P, PRR16, INAVA, ATXN2L, HORMAD2, AGAP2, TLL1, SBNO2, DHX16,
ICOSLG, MEMO1, LINC00540, ARMC8, DCLK1, AGER, LINC00578, TIMMDC1, MALT1, CD247, CTNNA2, PTPRM, ESRRG, COL13A1, NGEF, TFEC, EIF3E, LDB2, C6orf89, FBLN1, SRD5A3, SEZ6L, ASS1, ARHGEF3, AGBL1,
IGF2, CD6, NPHS2, PPM1E, TBC1D22A, SLC8A1, GBA3, KIAA1217, LIMCH1, PHRF1, MACROD1, DOP1A, KIF13B, MAPK1, ZNF767P, DKKL1, SKAP2, HS6ST3, ICOS, RNASEL, HLA-DPB1, SERPINB11, ABCC11, GARIN1B, SORCS1,
PCDH15, AKNAD1, HS3ST4, LOC339862, UMODL1, SCHIP1, COL25A1, PXK, TGFBR3, PLEK, EHBP1, ARMC2, PVT1, WHRN, ARHGAP31, ATP6V1E1, SBF2, IQCJ, LOC728755, LUZP2, ELOVL6, ASTN2, KCNB1, UBE2W, ASPA,
NTM, LAMA2, TMEM132D, CD40, ANKS1B, FAT4, TOX, CTIF, TMEM165, NUP160, CCDC174, PELP1, MERTK, FAM163A, SLIT1, GALNTL6, ABCC5, FRMD6, CD226, SPTBN1, CFAP299, CLECL1, CLOCK, NKAIN3, MPV17L2,
ATXN1, LINC01621, SEMA3E, CLIC5, SLC9A9, OSBPL1A, SGK1, MACROD2, PADI3, CD38, SNCA, DCAF4, IRAK3, KMO, FAM111B, PDZRN3, CSPP1, ITGB2, CFAP61, KIF16B, ERC2, SCN3A, KLK2, SAMD3, SCUBE1,
SPATA2, LRP5L, NXPH1, LYN, CNTN5, ARHGAP15, TRMT9B, SRGAP1, MICOS10-NBL1, ENTREP2, FGF6, MAN2B2, SNAP25, PRKCB, C6orf15, ADAD1, BABAM2, E2F5, CIMAP1B, KCNN3, SLC15A2, ZBTB38, UCK2, PITX1, BATF,
UBASH3A, NBEA, CTNNA3, MAGED1, LOC100506047, GRHL1, MLANA, ZFP90, SLC25A44, SLC44A4, ALK, IL17REL, FGF10, MACIR, FAM107A, ITGA4, PRDM14, MICAL3, DSCAM, HLA-F, LDAH, FOXP4, RPS6KB1, ZBTB46, MANBA,
CEP152, PRRC2A, VWDE, KLK15, ANKRD44, HSPA1L, WHR1, HARS1, IK, MGAT5, CTBP2, EPS15L1, GNA12, SKIC2, CTNNBL1, HCG22, PRKRA, HACE1, GLB1, SRA1, RBFOX3, SPEF2, LOC100294145, NELFE, TNRC6B,
PLCL1, SAE1, TEX14, NBAS, IRF8, BOLL, AK5, SUMF1, PCDHA4, MSH5, TMEM39A, UPF2, MOB3B, SNHG28, MYNN, MPHOSPH9, AKAP6, PCDHA7, PCDHGA2, CLDN11, PDE3A, FLJ45872, PCDH11X, SYK, IFNLR1,
GRB10, GPC5, DNAH12, KIF21B, VAV2, ARHGEF10, PVR, ZNF433, BAIAP2L1, RNASE9, ZNF385B, ZRANB1, TRIM31, KANK1, ADD2, AKAP9, COQ10B, MUCL3, LINC01551, ASAP1, LEKR1, TSEN2, CTDSPL, PDZRN4, NDFIP1,
EVC, ANK2, DNAJB11, APBB3, CDK14, RFTN2, PCDHGA1, RAPGEF5, RPL5, RREB1, LOC63930, PKHD1, FCRL3, NRXN1, FLVCR2, MOG, PCDHA6, PCDHA1, PLCL2, TNC, ZNF280B, NLRP11, ANXA13, TMTC2, ALPK2,
TRIM2, EGFL6, ABLIM1, CHST12, CCDC178, C1GALT1, CARMIL1, RARS1, TIAM1, DMC1, TOGARAM2, SPATA16, PCSK5, KIF13A, EPHA10, LIPG, FAM124A, ZHX3, MET, BIK, F13B, FARP1, YWHAG, AXDND1, LILRB4,
OPCML, ADGRF2P, TG, GTPBP1, PLEKHA7, FYCO1, ARHGAP35, PCDHA2, KPNB1, LOC100506023, NCKAP5, IL12A, GPR75-ASB3, DTNB, SAMD12, POPDC3, POU2F3, PDE1A, DDX39B, WWOX, AKAP13, HSDL1, IMMP2L, TOP1, ETV6,
ZC3HAV1, CDH18, PCDH7, CNTN4, DIPK1A, IL16, TRIM10, HDAC9, SDCBP2, TRMT2A, SF3B1, NXN, TBC1D4, CLDN14, GALNT10, HSP90AA6P, POFUT3, RNF213, GIMAP8, TNKS, ATG14, RYR1, PALS1, EFNA5, DGKB,
PPP2R2B, SMYD3, APBB1IP, MCTP2, NLGN1, CNDP2, LOC339975, SPINT1, METTL2A, MAP3K21, NTNG1, CHN2, GPR149, BSG, DERA, DGKQ, DPPA2, SUN2, SLC26A3, PKIA, HEMK1, MCTP1, MAML3, NKAIN2, GATC,
CYFIP1, ALDH1A2, FAM227B, PLK3, EVA1A, HSD17B2, CD300A, RNF144B, DNAH6, CASZ1, GALNT14, ITPR1, ZNF423, LMO7, GARIN2, ZNF827, NSD1, CASK, COL27A1, DAB2IP, CDK8, SLIT3, ENAM, UBASH3B, ABCC6,
DENND1A, ERG, LRRC4C, IRF2BP2, RAB3C, ANO2, PSORS1C2, ANKRD26P3, GRIK1, NRG1, GALNT17, MAP4K4, CTNND2, STX8, USH2A, MAGEB10, SUSD5, SLC6A3, GATA2, TNP2, PRICKLE1, KIF1A, FADS2, NOL8, PHACTR1,
ST6GALNAC3, LOC388210, KIAA1671, CACNA2D1, CPVL, MUC22, CAPSL, PTCHD1-AS, NCOR2, P3H2, DSE, CPE, TOGARAM1, NSF, SLC9C2, PTPRG, RERE, HMCN2, VIT, PEX5L, RHD, CLCN6, KSR2, ARHGEF12, KCNIP1,
MUC21, SYN3, SECTM1, TMEM248, ZBTB7C, ZBTB20, MYLK, SCFD2, CPNE4, CENPP, ZNF407, EGFLAM, BICC1, ARHGAP8, EIF2B3, GDF3, AACS, KCNQ1, FADS1, FMN2, GRID2, SPON1, RIN2, SPAG16, ADGRA3,
ELAVL2, NAALADL2, FSTL5, ABLIM2, HERC2, FSTL4, TRIM26, EIF2S1, ASB3, TAFA5, PELI2, CCSER1, CAMTA1, NRDC, APOM, CACNA1C, DNAAF4, CFAP43, NEGR1, A2ML1, EPHB2, DENND4B, PTPRS, SLC8B1, PTPRK,
PLXNA2, PTCH2, CNTN6, ROBO2, TMEM87A, TMEM258, TSPAN15, HTT, OSBP2, BRD1, HDAC4, TNIK, NCF4, IL6, EPHA6, SFSWAP, LOC158435, RPS6KA1, ARHGAP17, PPP3CA, MYRF, ZFP69, NMRAL2P, CEP112, LOC339166,
MTUS2, AP1S3, IL7, CLASP2, RAB3B, SFMBT2, MAST4, HNRNPLL, RRP1B, OSBPL5, RERG, GATAD2B, MIS18BP1, TNFSF10, ZFPM2, ECM2, RGS7, SLC39A1, PLPP3, PLEKHH2, ARMC9, GFI1, LNX1, KDM4C, FRY,
TSPAN16, IRAK2, GRIK4, UNC13C, GIMAP1-GIMAP5, DSCAML1, NOL10, NAV2, TENM4, CENPM, AGPAT1, CHODL, WDR72, RSPO2, NPAS3, TTC4, BTNL8, DMPK, CDH12, PLD5, C1QB, MRPL47, SMAD7, ANK1, SERINC5,
SUSD3, ST8SIA6, DOCK2, SEMA5A, SORBS2, CADPS2, FBXO32, USP8, TMEM183A, SPIDR, SCLT1, UST, SEZ6, CDH4, GALNT13, DNM3, SLX4IP, MYO3B, LRRK1, ERN2, LINC00687, ROBO4, RANBP1, PLA2G4C, UNC5B,
RAD21, PTGER3, ICAM5, NOX4, DLGAP1, ICAM3, ZNRF1, RALYL, ARHGAP10, PDZD2, CDH11, TTYH2, PDCL2, CHD2, SDK1, FCHSD1, SH2D4B, IL12RB2, ACER1, RAB30, APAF1, IKBIP, IL18, ABCA8, GRIN3A,
POU6F1, ZFYVE1, SLC2A5, BLOC1S5-TXNDC5, PAK5, PDE11A, TCF3, LRCH1, ABCB5, TAFA1, CACHD1, CPM, MRO, GPAT3, RPTOR, STYK1, TMEM167A, GARNL3, PALLD, SLC35D4, GBP3, TEAD1, ADAM23, ZFAT, RNF141,
MXD1, NFIA, HDGFL3, TACC2, UBE2S, OPRD1, DIAPH1, BMP6, CYB5B, PDE4D, FASTKD4, LOC440600, DOCK1, MBD5, LRRCC1, SCOC, SMAGP, KIAA0825, KLRB1, RGS5, RPSAP52, MED12L, SCN9A, AUTS2, CAP2,
MAPK4, FGF5, GPN1, CUL5, CS, SFXN1, DACH2, FMNL2, SND1, LOC145845, STK39, VWF, RNF103-CHMP3, R3HDM1, ADAMTS9, IL1RAPL1, MLLT3

Gene set: abnormality of the male genitalia
Abnormality of the male genital system. (Human Phenotype Ontology, HP_0010461)
Link: http://jjwanglab.org/gwasdb/gwasdb2/gwasdb2/go_trait/HP:0010461
